Set: intracellular non-membrane-bounded organelle
Species: Homo sapiens
Database: Harmonizome dataset COMPARTMENTS Curated Protein Localization Evidence Scores
Description: Organized structure of distinctive morphology and function, not bounded by a lipid bilayer membrane and occurring within the cell. Includes ribosomes, the cytoskeleton and chromosomes. (Gene Ontology, GO_0043232)
Set type: cellular component
Association: protein-cellular component associations by integrating evidence from manual literature curation
Measurement: association by literature curation

Genes (1647):
FBL PRKAR2A PRKAR2B CALM2 CALM3 CALM1 DLGAP2 DLGAP5 OIP5 LRRC26 FHOD1 FHOD3 NPM2 KRR1 PIMREG SYCE1 RPL12 OBSCN SORBS2 FBXO11 PLA2G3 CCDC78 H2BC26 MAP10 MAP1S
CCP110 RPL18A EPB41L1 PCNA PCNT ILF3 ILF2 ANKS1B NDEL1 DYNC1I1 DYNC1I2 SKA1 SKA3 SKA2 MPHOSPH9 MPHOSPH8 MPHOSPH6 GAS2L3 ZW10 NUP107 TNNT1 CDC42EP4 XRCC3 XRCC2 XRCC5
MACROH2A2 ADCY10 CLMP KLHDC3 ASXL2 RIPK2 SRCIN1 MMS19 FBF1 ACTN2 EZR ABLIM1 ABLIM3 ABLIM2 RAB6C SPDL1 SPTA1 SUPV3L1 MEAF6 ZNF655 POC1A POC1B EHMT1 MARK4 MARK2
WDR12 TUBA1C TUBA1B TUBA1A AIF1 STOM SSRP1 MPHOSPH10 EDC4 EXOSC10 EEF1A1 CEP43 RFC2 PFN2 TRIM5 NUP62 SSX2IP DCXR SPAST AEN CEP128 CEP120 ERCC6 MRPS17 FMR1
CALCOCO2 RGS2 MRPS9 MRPS6 H1-6 H1-3 H1-4 H1-1 H1-5 H1-2 YBX1 SDCCAG8 RIF1 NSMCE3 NLGN4X TRAIP UBA52 B9D2 KRIT1 PNO1 POGZ RPL7A TSPYL2 NDE1 NUDC
DYNLT3 KIFC3 ROCK2 RRP1 SCO1 RRP8 PPID CAMSAP1 DCP2 TDP2 ARL3 ARL2 ARL6 SLC4A1 DCTN2 DCTN3 DCTN1 DCTN6 DCTN4 DCTN5 RPS4Y1 KNTC1 TEFM AHI1 C1QBP
UVSSA STIM1 TBCCD1 MAP6 MAP7 MAP4 PTPN23 DAAM1 MAPT EED FAM111A DROSHA CDCA2 CDCA8 KLK6 NOAZFP PATL1 MAD2L2 MAD2L1 DYNLL1 DYNLL2 TTC17 TTC19 OBSL1 CATIP
WAPL MORF4 PCM1 MAD2L1P1 TGFB1I1 MRPL11 MRPL12 MRPL13 MRPL18 NBN RMDN3 DIS3 MTUS1 CEP112 ADARB1 DST DSP CAPZA1 CCDC77 RPL37A KIAA0753 UPF1 KRT6C PINX1 INO80
MAPK3 MAPK1 CTC1 ANP32E ALMS1 CTCF NEDD9 NEDD1 SFR1 RAB29 BUB1 BUB3 SKI GEM DENND2A PHF8 PHF6 PHF2 PHF1 RPS26 RPS27 RPS24 RPS25 RPS23 RPS20
RPS21 RPS28 RPS29 ATRX CHMP1A ODF2 CNTLN TMSB4X CIAO2B DIAPH1 CHRAC1 TRIM55 TRIM54 PRMT2 PARD3 CEP192 RFC5 RFC4 RFC1 CBX8 CBX7 CBX3 CBX1 ERCC1 ERCC2
ERCC4 MRPS16 MRPS15 MRPS14 B9D1 CKAP2 CKAP4 CKAP5 BCL2L1 MEFV SLAIN2 ABL1 ABL2 HNRNPK H4C3 H4C2 H4C1 H4C6 H4C5 H4C4 H4C12 H4C11 H4C9 H4C8 H4C13
GAR1 AHCTF1 ARL2BP FBP2 TNP2 TNP1 EEF1G RPL8 RPL9 RPL6 RPL4 RPL5 RPL3 FEN1 RPL7 PRM1 PRM2 HOOK2 PRKDC TMEM67 TWNK JAKMIP1 CCAR2 MRPS18A MRPS18B
MRPS18C MTREX TPGS1 SALL1 ZMIZ2 CYP2A6 DHX15 DGCR8 DCLK2 DKC1 CLTCL1 MEN1 STK38L TADA2A CNOT12 MPLKIP CEP250 UHRF1 DSCC1 KNL1 NUDT16 ACTC1 DSN1 RACK1 RAD51D
RAD51C RAD51B ARL4A DNA2 TP53BP1 S100A12 S100A16 KLHL4 KLHL5 KLHL2 KLHL1 SYNE1 SYNE2 DAPK3 DAPK1 MYBBP1A FLNA RPGRIP1L CERKL CEP350 TUBB HDAC3 HDAC2 HDAC6 CSTA
MAP3K11 CTNNA1 SYNM RSL1D1 POLE3 DNAH17 TUBA8 RGS14 ODF2L MZT2A MZT2B DHX9 GTSE1 NSL1 MYO3B PHLDA1 RBMXL1 APC CLIC4 CLIC5 SBDS NSUN2 NSUN4 BRD8 BRD4
DMD SEH1L VIL1 ATAT1 ARHGAP21 ARHGAP24 DYNC1LI1 DYNC1LI2 PLSCR1 PKD2 PRKACA PRKACB H3-5 H3-3B H3-3A MAU2 CSNK1A1 LRRC45 LRRC49 CNTROB LLGL1 LMNA COIL KRT3 KRT7
KRT5 KRT4 SPTBN5 SPTBN4 SPTBN2 MRPL39 RPA4 RPA1 RPA3 RPA2 H2AX MACROH2A1 H2AZ1 NMD3 BAIAP2 NUP85 YTHDF2 CABP1 HYLS1 DFFA DFFB RNF19A MRPL43 MRPL42 KLHL27
MRPL49 MRPL48 NEK6 NEK7 NEK2 CCSAP CCDC8 AURKA AURKB AURKC MRPS28 MRPS26 MRPS24 MRPS22 MRPS21 JMJD6 DES CLPX KRT16 KRT14 KRT13 KRT10 KRT19 KRT18 TRRAP
PTPN3 ZMYND11 HSPB1 PBXIP1 LIG4 ARFGEF1 ARFGEF2 LIN28A KIF4A DMTN ACTR1B ACTR1A WDR74 ZWINT TMSB10 TRIM21 DNAJC21 RAP1GAP2 TMPO PEAK1 AGO2 RPS18P12 LPXN ESCO1 NUP43
TBCA ALOX15B EXOSC9 EXOSC2 EXOSC3 EXOSC1 EXOSC4 EXOSC5 DISC1 INCENP NOC2L H3C2 H3C3 H3C1 H3C7 H3C8 H3C4 H3C6 H3C12 H3C10 H3C11 GPER1 TNRC6A ARHGEF2 MTG2
MTG1 MAEA FBLL1 PARN DDX5 DDX6 DDX1 IPO5 RAB8B RAB8A STOX1 NIFK RAD21 CEP76 CEP70 CEP72 CEP78 KAZN SF1 PAFAH1B1 ACTB STARD9 CSPP1 NOP58 CBFA2T3
USP33 SHMT2 PIN4 CCDC28B NUF2 GSK3B H2AC25 FGF13 TFAM CDC42SE2 CDC42SE1 RAD1 ZC3H8 RADIL NOS3 H3-4 CEP170 ZNF66 NCAPH NCAPG CIAO1 NONO PARP4 PARP1 BCAS3
RFC3 REEP2 TSKS FER FES DLG1 RCC1 RCC2 NUP133 BIN3 BIN2 PARPBP CIB1 SVIL C10orf90 ENKD1 UBR4 CCNF CDC25B POT1 DLG4 CAPZB SKIC3 HMGB2 HMGB1
GEMIN4 MCRS1 KIF18A KIF18B TGM1 SLX1A NOL11 ERCC6L DNAJB6 RAB28 GRSF1 ANXA1 SASS6 MIS12 PGM5 CDC27 RPL35A GCN1 PPP1R12A PXN CEP95 ZFYVE19 SCLT1 PFN1 IL33
RIGI DNAH1 DNAH7 DNAH8 CKAP2L RP2 CALD1 SYMPK DTNBP1 CDC14C CDC14B CDC14A SS18L1 UCHL5 FLNB LANCL2 SCTR DCAF12 MYOZ2 WRN KLHL21 KLHL22 POLE POLB PRC1
SPIN1 KIF14 KIF15 KIF11 PSEN2 PSEN1 IGF2BP1 ZFP36 LOXL2 MKS1 SMTN NEFL NEFH STAG2 STAG1 STN1 HMGA2 CLASP2 CLASP1 XPO1 NFRKB NOLC1 MED1 SMC4 NCS1
PRPF19 TRAF5 POLE2 CEP44 CEP41 TPR SCIN KMT5A PSRC1 TP53 SRPRB MASTL WAS TLN2 POLE4 LCK FAM161A TOP2B TOP2A SDAD1 ECPAS SGCD RPL37 NUMA1 RPL31
DGKQ IQCB1 DDX54 BLOC1S2 DNAH2 ANK1 CENPO CENPN CENPM CENPK CPAP CENPI CENPH CENPF CENPE SSH2 SSH1 CENPW CENPV CENPU CENPT DHX30 DHX33 MYO9B MYO9A
ATAD3A ANG DCLRE1B UPP2 SPAG5 C6orf89 CIMAP1D EVPL GEN1 MRM2 RAD51 RAD50 TPPP INTS7 MYL7 FAM110C SPTB SNTG1 SNTG2 MYLK CORO2B STK35 DNAH3 MAP2K2 UTP4
LUZP6 ATP2A1 MTCL1 HMG20B LARP4B RAC3 VCL VCP VCX TUBG1 TUBG2 UXT DNAJA3 UTRN MRPL27 MRPL20 MRPL28 MYO1F MYO1E MYO1C MYO1A CEP57 CEP55 EVI5 TERF2
TERF1 RASSF1 RASSF5 CHD3 CHD4 CHD7 DBN1 PPP1R7 CAMSAP3 LIMD1 ZFYVE26 BFSP2 BFSP1 KRT76 KRT71 PTK2 ITGB3BP RAB3IP FBLIM1 DAXX GET3 UBE2B H2BC18 H2BC21 C1D
TPX2 RNF8 MISP ACTR8 ACTR5 ACTR3 ACTR2 PELP1 S100A9 S100A8 SINHCAF RPGR URB1 RUVBL1 RUVBL2 DYNC2H1 ZNF346 RPS3A KIF2A KIF2C BRCA1 BRCA2 KIF24 KIF23 YY1
PLK1 PLK3 PLK2 PLK4 PCGF2 SMC1A SMC1B IVL NEB NES PDE4DIP LATS2 LATS1 H1-9P TAF1B MAD1L1 TTLL5 TTLL6 HEPACAM2 FERMT1 MDM2 SGO1 SGO2 SRP68 PKN2
CSNK1D DCP1A MTA1 ZWILCH PPP2R3C CEP97 TMEM214 TPM4 TPM3 TPM2 TPM1 FBXW7 TOR1A CCT6A PYM1 KAT5 PNRC2 CTDP1 FSCN1 H4C16 TDRD7 TLK2 KIF20B KIF20A MKI67
RPL3L RPL38 RPL39 RPL36 RPL34 RPL35 RPL32 RPL30 ATF2 BUB1B MDFIC SENP3 SNPH BHLHE40 RPL23A BSN HASPIN CNFN KATNA1 KNSTRN PMF1 RAPSN UBE2A BIRC6 BIRC5
EIF6 FMN2 SPRR1A SPRR1B HAUS8 HAUS6 HAUS7 HAUS4 HAUS5 HAUS2 HAUS3 HAUS1 H2BC5 H2BC6 H2BC7 H2BC8 H2BC1 H2BC3 H2BC4 H2BC13 H2BC14 H2BC15 H2BC17 H2BC9 H2BC10
H2BC11 H2BC12 SDCBP H3C13 H3C14 H3C15 PSIP1 RBM4 RBMX CYLD MRE11 MTERF4 CEP19 FBXO5 RITA1 CCDC85B SNTB2 CORO1A MID2 WASF3 PIBF1 POC5 SIRT2 SIRT1 SIRT7
SIRT6 CC2D2A OFD1 GYPC SNAP25 CCT8 CCT2 CCT3 CCT7 CCT4 CCT5 STAG3 SWI5 CTNNB1 SNX4 RPL27A HMGA1 SLC30A9 CNN1 CNN2 TUBB6 APTX RPL13A APEX1 ZNF713
LRPPRC MACF1 PML CEP152 MSN CEP20 NOL9 NOL8 NOL3 CDC42 RPLP2 RPLP1 RPLP0 CFAP20 SLC16A1 CACNA1C ABCF1 HBA1 NCOR1 TEC ALS2 TUBB4B CDKN2B RIPOR2 SPIDR
EHHADH NME7 EPB42 EPB41 SPICE1 MCM2 SQSTM1 CCDC61 EP400 APLF WTAP UMOD RNF169 RNF168 MRPL51 NF2 ATXN7 ATXN2 KPTN TRPC4 NOD2 DYNC1H1 CCNB2 CCNB1 LIMA1
TCHP TCHH TERT KRT20 PNMA1 SRP19 SPACA9 CEP295 CEP290 TNKS TNNT3 TNNT2 PDLIM2 PKP4 LYST TNNI2 TNNI3 MZT1 GAN SUV39H1 SUV39H2 SCO2 ISG20 WTIP HOMER2
THAP7 SYBU ATXN2L CROCC KATNB1 MTBP RBPJ ARPC1A NEK11 ANKRD26 H2AC17 H2AC16 H2AC13 H2AC12 H2AC15 H2AC14 H2AC8 H2AC7 H2AC11 H2AC1 H2AC6 H2AC4 MOV10 RHOF H4C15
H4C14 SMARCAL1 H1-10 H1-0 FIGNL1 CHAMP1 INPPL1 ACTG1 ACTG2 SNORA29 ZNF207 RPS15A CEP68 CEP63 MRPL41 ELL SACK1D NPM1 NEK1 SERP1 WDR82 AJUBA USP20 TERF2IP LCE1D
JTB MYO3A RPL41 RACGAP1 POLA1 CCNB1IP1 MAPRE1 SEPTIN9 SEPTIN7 PARP3 ECT2 SPOCK1 FNBP1 MYO7A WIPI1 DTL RBM14 RBM19 MVP H2BW2 RBBP6 MMS22L STAU2 SMARCAD1 RYR1
DNM2 MRPL58 STRA13 DNM1L PLEKHG6 HLCS FRG1 BOP1 IFT140 MBNL1 NDRG1 H2AC18 H2AC19 SRC LORICRIN NTRK1 NHP2 AKAP9 CETN3 CETN2 CETN1 PCLO DNAJC7 MECP2 CDK5RAP2
GZF1 NUCLEOLIN GUK1 WRAP73 CEP104 TCP11L1 SYCP2 TAOK2 NSMCE1 NSMCE2 ARHGDIB ARHGDIA USH1C HBA2 SELENOS CDC16 RPL36A RRP36 ZRANB3 MICAL1 MICAL3 CLTC FLG DNMT3A ESPL1
DDX47 LSM14A SLX4 TENT4B PPP2R5A PPP2R5C H2AB1 OASL CCIN GNAI2 GNAI3 GNAI1 RPS13 RPS12 RPS11 RPS10 RPS17 RPS16 RPS15 RPS14 RPS19 RPS18 IFT20 IFIT5 MAP1LC3A
MAP1LC3B CENPS AUNIP TFPT FAAP20 APC2 LRWD1 MBD5 MBD1 MBD3 TUBA3C TUBA3D CCDC14 CCDC15 TRIM63 RDX KIZ CLEC3B MAD2L1BP INO80E INO80B INO80C DIS3L2 VIM BICD2
BICD1 BBS4 BBS7 ERI1 MAK UTP20 NPHP4 RAB11FIP3 CLIP1 TBL1X DRC4 ACTA1 SH3PXD2A SMARCA5 FYB1 CUL7 CUL3 ARHGAP6 ANXA11 MRPL3 MRPL9 DEDD2 SLF2 CIAPIN1 PTP4A1
PA2G4 NR1I3 UQCC2 SIN3A MIB1 RNF40 ING2 ING3 CACNA1S AMPH TEK ICE2 ICE1 CDK1 CDK2 CDK4 CCDC92 SETDB1 RPL14 RPL15 RPL17 RPL10 RPL11 RPL13 RPL18
RPL19 STIL ILK MORF4L2 TBL1XR1 CENPC CENPB CENPA BRSK2 PLEKHA7 ANLN BCL10 FBXW11 SPRTN MYH10 MYH13 MYH15 PPP2R1A ADAR SNCA SSNA1 MC1R RPL39L ESR1 FAU
RNF20 MYOT CNOT1 DDX11L8 MYO6 LRRCC1 TUBB2A TUBB2B MTSS1 TOPBP1 MIS18BP1 CDSN CDKN2A GSN XRN2 PABPC1 PABPC4 POLD3 ORC6 ORC4 ORC5 ORC2 ORC3 ORC1 C2CD3
KIAA0586 CABYR MRPL36 MRPL37 MRPL34 MRPL35 MRPL32 CEP131 CEP135 RBM4B CHEK1 GCFC2 SEPTIN11 VCX3B PPP1CB PPP1CC PPP1CA ZYX PPP2CA ARPC3 ARPC2 ARPC5 HID1 SETX PBRM1
DDX11 DDX18 TRIP10 PLEK2 H2AC21 H2AC20 PALLD MPDZ TOX4 RPF1 POP1 POP5 MYO18A MYO18B NCAPD2 NCAPD3 SMC3 SMC2 SMC5 SMC6 ARL8B ARL8A CDC42BPA CDC42BPB IQGAP1
IQGAP2 TUBA4A DDX3X MYC SPC25 SPC24 RHNO1 KGD4 MRPS33 TBC1D7 PARVG AMOT CCND2 RPS27A TRIOBP DYNLRB2 DYNLRB1 TEP1 PKHD1 CLOCK SPATC1 UNC119 CCHCR1 KAT6B KAT6A
SMTNL1 TNIK L3MBTL1 HJURP ACTL6A HSPA8 CEP89 CEP83 CEP85 MYPN TOP1 FOXC1 PES1 NOSTRIN NDC80 CYLC1 CYLC2 RPS4X WDR62 SKIC8 TONSL SLC25A5 BLM ZPR1 RPS7
RPS6 RPS5 RPS3 RPS2 RPS9 RPS8 RPSA RPL29 RPL28 RPL24 RPL27 RPL26 RPL21 RPL23 RPL22 NEBL APOBEC3H APOBEC3D APOBEC3G APOBEC3F NUP37 SLC2A1 TBC1D30 TBC1D31 NSMCE4A
ADD3 ADD2 ADD1 SPRR2G SPRR2F SPRR2A SPRR2B KRT82 KRT84 PAN2 NOC3L ESCO2 H2AB3 H2AB2 STMN1 CEP164 CNP ACTA2 PDS5A PDS5B RTTN PEA15 RAD18 TNNC1 TNNC2
LDB3 MYH2 MYH3 MYH1 MYH6 MYH7 MYH4 MYH8 MYH9 PHF12 TIA1 SCEL CEP85L CAPN6 SEPTIN12 GRAMD2B BRIX1 PARVB TUBGCP2 TUBGCP3 TUBGCP4 TUBGCP5 TUBGCP6 KIF13A NCKIPSD
SPTAN1 EIF4E RRS1 RPL10A RPL10L USP3 NIN CEP162 ALDOA TMOD4 TMOD1 CD2AP BTBD1 BTBD2 NOM1 TCOF1 CPEB4 PHOX2A PHOX2B AAAS NR1D1 ERGIC2 GSDMC LYAR HOXA13
BBOF1 KDM1A PSMB7 PSMB3 NACC2 STRC LRIF1 PHAX IFT88 TIAL1 SORBS1 BCLAF1 TERB1 FKBP1B FKBP1A MAP1A MAP1B EPB41L2 ADAM17 CCNA1 CDC42EP3 CDC42EP2 CDC42EP1 KRT31 XRCC4
XRCC6 ELP3 ASXL1 HIRA ZNF415 SIPA1L1 RDM1 KLHL17 NOTCH3 IFT43 MARK1 AGPS NSD2 PSMD10 MOB2 LOXHD1 NLE1 TAF4B DCX TCAP RILPL1 RILPL2 MRPS7 SMARCC2 SMARCC1
NCOA1 NCOA5 HAND2 FANCG FANCA HNRNPA1 CTSB AFF4 PWP2 PWP1 RPAIN RPAP2 IP6K2 IP6K1 KATNBL1 TP63 CRHBP FERMT3 USP10 FXR1 FXR2 KLC2 DYNLT1 SYNPO2 TNKS2
TXN2 AGAP2 BASP1 ROCK1 SCNN1D RUSC1 RASL11A RBM28 TSR1 USP36 ABCB8 ZNF274 MKNK2 MAP2 PTPN21 AVIL MAPKAPK2 CCDC106 CHRNA3 KDM2A PRPH UBTF CDCA5 ZNF593 TEX14
CARHSP1 WBP2 MRPL10 RTRAF DDX25 DDX24 TUT4 BMS1 MRI1 CAPZA2 RGCC NFATC1 NFATC2 NFATC4 CDKN2AIP HELQ MYADM ZNF146 NIT2 NUP153 NANOG SYNPO HSCB DDHD2 DAB2
NASP OGT KRI1 RIC8B C2CD4B SNAPC3 KIF3B KIF3A VHL APBB3 WDR3 SLC29A2 SARM1 GNL3L CBX5 STRCP1 ERCC5 MRPS12 MRPS11 CTTNBP2NL CHURC1 MT-RNR2
